Husk
Homo sapiens, Enrichr library Jensen TISSUES

Set type: genes or proteins expressed in a tissue or cell type
Resource: http://tissues.jensenlab.org/

Genes (9):
- DHX9 (DExH-box helicase 9)
- GLYR1 (glyoxylate reductase 1 homolog)
- GOSR2 (golgi SNAP receptor complex member 2)
- HSD17B14 (hydroxysteroid 17-beta dehydrogenase 14)
- HYLS1 (HYLS1 centriolar and ciliogenesis associated)
- LRG1 (leucine rich alpha-2-glycoprotein 1)
- PAGE1 (PAGE family member 1)
- TP63 (tumor protein p63)
- TRD-GTC9
